Phenotype: decreased catalase activity during cellular response to nitrosative stress
Species: Schizosaccharomyces pombe
Database: PomBase single-locus phenotype annotations
Description: A molecular function phenotype in which the observed rate of catalase activity is decreased during a cellular response to nitrosative stress.
Identifier: FYPO:0004144
Synonyms: decreased catalase activity during nitrosative stress; reduced catalase activity during cellular response to nitrosative stress
Parent terms: is a decreased catalase activity

Genes whose perturbation gives this phenotype (1):
- pap1 (DNA-binding transcription factor, oxidative stress-responsive Pap1/Caf3): pap1delta (deletion, Enzyme assay data) PMID:18248428
